Organism: Candida albicans SC5314
Source: Gene Ontology annotations
Aspect: biological process
Evidence codes: IEA electronic annotation

Genes annotated directly (1):
- POR1 (porin): acts upstream of or within, IEA

Further genes annotated to more specific terms (2):
- SUL2 (sulfate permease)
- CAALFM_C700270WA (fluoride transporter)

GO term: monoatomic anion transmembrane transport
The process in which a monoatomic anion is transported across a membrane. Monatomic anions (also called simple anions) are negatively charged ions consisting of exactly one atom.
Identifier: GO:0098656
Synonyms: anion transmembrane transport
Parent terms: is a monoatomic anion transport; is a monoatomic ion transmembrane transport
Child terms with annotated genes: chloride transmembrane transport (1); fluoride transmembrane transport (1)
